Organism: Saccharomyces cerevisiae S288C
Source: Gene Ontology annotations
Aspect: biological process
Evidence codes: IBA biological aspect of ancestor; IDA direct assay; IEA electronic annotation; IGI genetic interaction; IMP mutant phenotype

Genes annotated directly (5):
- IDH1: involved in, IDA PMID:16884682; IBA
- IDH2: involved in, IDA PMID:16884682; IBA
- IDP1: involved in, IEA; IBA
- IDP2: involved in, IGI with IDH1 PMID:15574419; IMP PMID:15574419; IEA; IBA
- IDP3: involved in, IEA; IBA

GO term: isocitrate metabolic process
The chemical reactions and pathways involving isocitrate, the anion of isocitric acid, 1-hydroxy-1,2,3-propanetricarboxylic acid. Isocitrate is an important intermediate in the TCA cycle and the glycoxylate cycle.
Identifier: GO:0006102
Synonyms: isocitrate metabolism
Parent terms: is a tricarboxylic acid metabolic process; is a secondary alcohol metabolic process
